Central Serous Chorioretinopathy
Homo sapiens, DisGeNET, all sources

UMLS: C0730328
Class: Disease or Syndrome

Score 0.1 to 0.3 (4):
- CD44 (CD44 molecule (IN blood group))
- NR3C2 (nuclear receptor subfamily 3 group C member 2)
- PLXNA2 (plexin A2)
- PROM1 (prominin 1)

Score below 0.1, mostly text-mined (207):
ALDH1A1, CTNNB1, SOX2, CD24, EGFR, ERBB2, FOXM1, POU5F1, POU5F1P3, POU5F1P4, DNMT1, CFH, HES1, NOTCH1, STAT3, TNF, VEGFA, BECN1, JAG1, AKT1, ALCAM, HDAC2, IL6, NFATC3, OSM,
SERPINE1, PIK3CA, PIK3CB, PIK3CD, PIK3CG, PLG, MAPK1, SLC22A3, ZEB1, TP53, LGR5, YAP1, DYNC2H1, MIR145, MIR146A, MIR200C, ADM, AKT2, APC, AR, BAX, BMI1, BMP2, BMP7, BNIP3L,
CAV1, RUNX3, CDH5, CDK2, CREBBP, CRK, CRP, MAPK14, CSF2, DAB2, DDX3X, DNMT3A, DUSP5, EGR3, EIF4E, EZH2, F3, PTK2B, FGF5, FN1, GLI1, GSK3B, GSTM1, HDAC1, HMGB1,
HOXB3, HSF1, HSPA4, DNAJB1, IFNB1, CXCL8, ITK, KIT, LAMC2, LGALS1, LOX, EPCAM, SMAD2, MMP11, MT-CO2, NELL1, PECAM1, PLAT, MAPK3, MAPK8, MAPK9, MAP2K7, PTEN, PTGS2, PTPRB,
RAC1, OPN1LW, REN, SDC1, CXCL12, SLC3A2, SLC12A3, SLC16A1, SMN1, SMN2, SOX9, SOX15, SRF, AURKA, ADAM17, PRDX2, TEAD1, TERF2, TGFB1, TGM2, TLR3, TRAF6, TWIST1, EZR, VIM,
WIPF1, PCGF2, CXCR4, AIMP2, ADAM12, SLC7A5, GATD3, H4C9, H4C1, H4C4, H4C6, H4C12, H4C11, H4C3, H4C8, H4C2, H4C5, H4C13, H4C14, NRP1, MBD2, CLDN2, OSMR, DCLK1, KLF4,
GRAP2, ABCG2, TBPL1, ABCB6, TRAP1, ATG7, AHSA1, RAD51AP1, NES, NMU, KAT7, STRAP, KLF12, CBX5, CBX7, RNF19A, POLDIP2, FBXO8, RMDN1, HDAC7, PINX1, RMDN3, FBXW7, SYBU, PAG1,
KIF15, ACKR3, PCBP4, SPC25, WDR48, FBRS, FSD1, AGBL2, FSD1L, ORAI1, H4C16, CD109, RMDN2, SHISA3, DNAJB8, DNAJB1P1, ARMS2, MIR10B, MIR137, MIR150, MIR155, MIR200B, MIR203A, MIR21, MIR219A1,
MIR23B, MIR31, MIR95, H4C15, MIR874, GATD3B, MTCO2P12
